GO0044539 long chain fatty acid import
Mus musculus, miEAA, miRWalk GO mature

microRNAs (2):
- mmu-miR-15a-5p
- mmu-miR-340-5p
